# Myxosarcoma

Organism: Homo sapiens
Source: Harmonizome dataset DISEASES Text-mining Gene-Disease Association Evidence Scores 2025
Set type: disease
Association: gene-disease associations from automated text-mining of biomedical literature
Measurement: association by text-mining

Genes (48):
MRPS17 PRSS53 AIG1 ANKRD37 NIPSNAP2 PECAM1 ADAT3 ZNF45 TUBB6 PPIH AIF1 ENO2 PLPP1 SEPTIN14 CD34 MB NDRG1 MYOG ITGB2 ACOT7 PLPP2 VWF MDM2 AMZ1 TP53
PTPDC1 CHCHD2 CALD1 NAT14 TMEM171 GPR141 AAR2 KHDC4 RETREG3 MYOD1 MANSC1 CD99L2 CSF2RB PGAM4 PLPP3 TSLIG3B NYX CD99 GBE1 MRPL37 MSR1 PSPH ENTR1
